# decreased cellular calcium level during cellular response to salt stress

Organism: Schizosaccharomyces pombe
Source: PomBase single-locus phenotype annotations

A cell phenotype observed in the vegetative growth phase of the life cycle in which the amount of calcium ion measured in a cell during a cellular response to salt stress is lower than normal.

Genes whose perturbation gives this phenotype (1):
- yam8 (plasma membrane stretch-activated calcium ion channel Yam8): yam8delta (deletion, Substance quantification) PMID:16928959

Identifier: FYPO:0001377
Synonyms: decreased cellular calcium ion level during cellular response to salt stress; decreased cellular calcium level during cellular response to salt stress during vegetative growth; reduced cellular calcium level during cellular response to salt stress
Parent terms: is a decreased cellular calcium level
